# 1700020I14Rik

Organism: Homo sapiens
Source: LncTarD

Positively regulated targets (1):
- CGRP: Myocardial cell injury, ceRNA(miR-297a), apoptosis process(-); PMID 32298875
